V1A vasopressin receptor binding
Macaca mulatta, Gene Ontology annotations

Binding to a V1A vasopressin receptor.

Identifier: GO:0031894
Parent terms: is a vasopressin receptor binding
Aspect: molecular function
Evidence codes: IBA biological aspect of ancestor; IEA electronic annotation

Genes annotated directly (1):
- AVP (arginine vasopressin): enables, IBA; IEA
